Organism: Homo sapiens
Source: Probes & Drugs

Targets (12):
- PRKACA (protein kinase cAMP-activated catalytic subunit alpha): biochemical pActivity 4.67
- PRKCG (protein kinase C gamma): biochemical pActivity 6.17
- NQO2 (N-ribosyldihydronicotinamide:quinone dehydrogenase 2): inhibitor; biochemical pActivity 5.89
- CDK16 (cyclin dependent kinase 16): inhibitor; biochemical pActivity 5.87
- PDXK (pyridoxal kinase): inhibitor; biochemical pActivity 6.04
- CAMK1G (calcium/calmodulin dependent protein kinase IG): inhibitor; biochemical pActivity 7.49
- GSK3B (glycogen synthase kinase 3 beta): inhibitor; biochemical pActivity 7.56
- GSK3A (glycogen synthase kinase 3 alpha): inhibitor; biochemical pActivity 7.58
- FN3KRP (fructosamine 3 kinase related protein): inhibitor; biochemical pActivity 5.95
- PRKCB (protein kinase C beta): biochemical pActivity 6.17
- CAMK2D (calcium/calmodulin dependent protein kinase II delta): inhibitor; biochemical pActivity 6.22
- ACOX1 (acyl-CoA oxidase 1): inhibitor; biochemical pActivity 6.05

Compound: RO0317753-000
